Relations of Homo sapiens PREB in curated interaction databases, through Pathway Commons

PREB interacts with ACOT9 (BioGRID) [PMID 31536960]; AGPS (BioGRID) [PMID 31536960]; AKT1 (BioGRID) [PMID 36736316]; AKT2 (BioGRID) [PMID 36736316]; AMFR (BioGRID) [PMID 32614325]; ANO4 (BioGRID) [PMID 33961781]; ANO6 (IntAct/BioGRID) [PMID 28514442]; ANPEP (BioGRID) [PMID 34709727]; ATP2A1 (BioGRID) [PMID 34079125]; ATP5F1C (BioGRID) [PMID 31536960]; B3GAT1 (BioGRID) [PMID 34079125]; BCAP31 (BioGRID) [PMID 34079125]; BSG (BioGRID) [PMID 34709727]; C3orf52 (BioGRID) [PMID 33961781]; CANX (IntAct/BioGRID) [PMID 25202031, 29568061, 35271311]; CCDC47 (BioGRID) [PMID 35271311]; CCNF (BioGRID) [PMID 36114006]; CDC34 (BioGRID) [PMID 29564676]; CDC42 (BioGRID) [PMID 31871319]; CDC7 (BioGRID) [PMID 35271311]; CFTR (IntAct) [PMID 36012204]; CHRNA1 (BioGRID) [PMID 33961781]; CIAO1 (BioGRID) [PMID 37689310]; CKAP4 (BioGRID) [PMID 34079125]; CLEC16A (BioGRID) [PMID 36538041].
PREB interacts with CLEC4D (BioGRID) [PMID 34709727]; CLEC4E (BioGRID) [PMID 34709727]; CLUAP1 (BioGRID) [PMID 29615496]; CNR2 (IntAct/BioGRID) [PMID 31616248]; CORO1C (BioGRID) [PMID 22939629]; CXADR (BioGRID) [PMID 34079125]; CYB5R1 (BioGRID) [PMID 31536960]; CYB5R3 (BioGRID) [PMID 31536960]; CYP19A1 (BioGRID) [PMID 33961781]; CYP2C9 (BioGRID) [PMID 34079125]; DDRGK1 (BioGRID) [PMID 32807901]; DERL1 (BioGRID) [PMID 34079125]; DHFR2 (BioGRID) [PMID 34079125]; DNAJC1 (BioGRID) [PMID 33957083]; DNAJC25 (BioGRID) [PMID 33957083]; DPP4 (BioGRID) [PMID 34709727]; EGLN3 (BioGRID) [PMID 26972000]; ELOVL5 (BioGRID) [PMID 34079125]; EMD (BioGRID) [PMID 34079125]; ENTPD2 (BioGRID) [PMID 33961781]; EP300 (BioGRID) [PMID 33742100]; ESR1 (IntAct/BioGRID) [PMID 31527615]; ESR2 (BioGRID) [PMID 29509190]; EVC2 (IntAct/BioGRID) [PMID 26638075]; FAM20C (BioGRID) [PMID 32149426].
PREB interacts with FKBP8 (BioGRID) [PMID 32877691]; GJD3 (BioGRID) [PMID 34079125]; GNG5 (BioGRID) [PMID 31536960]; GPRC5B (BioGRID) [PMID 33961781]; GTPBP4 (IntAct/BioGRID) [PMID 30021884]; H4C1 (BioGRID) [PMID 30804502]; H4C11 (BioGRID) [PMID 30804502]; H4C12 (BioGRID) [PMID 30804502]; H4C13 (BioGRID) [PMID 30804502]; H4C14 (BioGRID) [PMID 30804502]; H4C15 (BioGRID) [PMID 30804502]; H4C16 (BioGRID) [PMID 30804502]; H4C2 (BioGRID) [PMID 30804502]; H4C3 (BioGRID) [PMID 30804502]; H4C4 (BioGRID) [PMID 30804502]; H4C5 (BioGRID) [PMID 30804502]; H4C6 (BioGRID) [PMID 30804502]; H4C8 (BioGRID) [PMID 30804502]; H4C9 (BioGRID) [PMID 30804502]; HADHA (BioGRID) [PMID 31536960]; HLA-DMB (BioGRID) [PMID 33961781]; HSCB (IntAct/BioGRID) [PMID 28380382]; HSD17B11 (BioGRID) [PMID 34079125]; HSD3B7 (BioGRID) [PMID 34079125]; HSP90AA1 (BioGRID) [PMID 22939624].
PREB interacts with HSP90AB1 (IntAct) [PMID 22939624]; ICOSLG (IntAct/BioGRID) [PMID 28514442, 33961781]; INS (BioGRID) [PMID 32457219]; KCNK16 (BioGRID) [PMID 33961781]; KRAS (IntAct/BioGRID) [PMID 30194290, 30639242]; LDLRAD1 (BioGRID) [PMID 33961781]; LETM1 (BioGRID) [PMID 31536960]; LMAN1 (BioGRID) [PMID 34079125]; LMBR1L (BioGRID) [PMID 31073040]; LMNB1 (BioGRID) [PMID 34079125]; LNPK (BioGRID) [PMID 34079125]; LPAR2 (BioGRID) [PMID 33961781]; LRRC59 (BioGRID) [PMID 34079125]; MARCHF4 (BioGRID) [PMID 32614325]; MARCKS (BioGRID) [PMID 34079125]; MIA2 (BioGRID) [PMID 25202031, 27170179, 33961781]; MSX2 (BioGRID) [PMID 35356984]; MT-CO2 (BioGRID) [PMID 31536960]; NAAA (BioGRID) [PMID 33961781]; NF2 (BioGRID) [PMID 26549023]; NHLRC2 (BioGRID) [PMID 31594818]; NRAS (IntAct/BioGRID) [PMID 30194290]; NUDC (IntAct) [PMID 25036637]; NUP35 (BioGRID) [PMID 32344865]; OCLN (IntAct/BioGRID) [PMID 28514442, 33961781].
PREB interacts with OGDH (BioGRID) [PMID 31536960]; OTULINL (BioGRID) [PMID 31056421]; PANX1 (BioGRID) [PMID 34079125]; PARP1 (BioGRID) [PMID 35013556]; PCDHB3 (BioGRID) [PMID 33961781]; PIGH (BioGRID) [PMID 33961781]; PLEKHA4 (BioGRID) [PMID 31091453]; PRKN (BioGRID) [PMID 35256949, 35509820]; PTPN1 (BioGRID) [PMID 32877691]; PXMP2 (BioGRID) [PMID 34079125]; RAB35 (BioGRID) [PMID 34079125]; RAB3B (BioGRID) [PMID 34079125]; RAB4A (BioGRID) [PMID 34079125]; RAB5C (BioGRID) [PMID 34079125]; RAB7A (BioGRID) [PMID 34432599]; RAB9A (BioGRID) [PMID 34079125]; RAC2 (BioGRID) [PMID 31871319]; RAMP3 (BioGRID) [PMID 33961781]; REEP5 (BioGRID) [PMID 34079125]; RHBDD1 (BioGRID) [PMID 31177093]; RHBDF2 (BioGRID) [PMID 31177093]; RHOA (BioGRID) [PMID 31871319]; RHOC (BioGRID) [PMID 31871319]; RHOD (BioGRID) [PMID 31871319]; RHOG (BioGRID) [PMID 31871319].
PREB interacts with RHOT2 (BioGRID) [PMID 32877691]; RMDN3 (BioGRID) [PMID 32877691]; RNF31 (BioGRID) [PMID 27545878]; RNF4 (BioGRID) [PMID 29180619]; RPN1 (BioGRID) [PMID 34079125]; RPN2 (BioGRID) [PMID 34079125]; S1PR4 (BioGRID) [PMID 33961781]; SCAP (BioGRID) [PMID 33961781]; SCLT1 (IntAct/BioGRID) [PMID 26638075]; SEC61B (BioGRID) [PMID 32788342, 34079125, 35271311]; SEC62 (BioGRID) [PMID 34079125]; SEC63 (BioGRID) [PMID 33957083]; SIDT2 (BioGRID) [PMID 33961781]; SLC16A11 (IntAct) [PMID 28666119]; SLC25A20 (BioGRID) [PMID 31536960]; SLC25A46 (BioGRID) [PMID 32877691]; SMAD1 (BIND/HPRD) [PMID 15761153]; SRPRB (BioGRID) [PMID 33961781]; SSR1 (BioGRID) [PMID 34079125]; ST7 (BioGRID) [PMID 29395067]; STIM1 (BioGRID) [PMID 34079125]; STX4 (BioGRID) [PMID 34079125]; STX7 (BioGRID) [PMID 34079125]; SYVN1 (BioGRID) [PMID 31056421]; TBC1D4 (HPRD) [PMID 12421765].
PREB interacts with TCTN2 (IntAct/BioGRID) [PMID 26638075]; TCTN3 (IntAct/BioGRID) [PMID 26638075]; TEX264 (BioGRID) [PMID 33961781]; TFRC (BioGRID) [PMID 34709727]; TGFBR1 (BIND/HPRD) [PMID 15761153]; TMED10 (BioGRID) [PMID 35271311]; TMEM17 (IntAct/BioGRID) [PMID 26638075]; TMEM216 (IntAct/BioGRID) [PMID 26638075]; TMEM231 (BioGRID) [PMID 33961781]; TMEM67 (IntAct/BioGRID) [PMID 26638075]; TMPO (BioGRID) [PMID 34079125]; TMPRSS11B (BioGRID) [PMID 34709727]; TMPRSS4 (BioGRID) [PMID 34709727]; TMT1A (BioGRID) [PMID 34079125]; TRIM67 (BioGRID) [PMID 36215168]; UBQLN2 (BioGRID) [PMID 33277362]; VDAC2 (BioGRID) [PMID 31536960]; WWOX (BioGRID) [PMID 24550385]; ZDHHC12 (BioGRID) [PMID 33961781]; ZRANB1 (BioGRID) [PMID 35944360].
PREB is in a complex with MIA2 (CORUM) [PMID 27413011]; MIA3 (CORUM) [PMID 27413011]; SAR1B (CORUM) [PMID 21836065]; SEC23A (CORUM) [PMID 21836065]; SEC23IP (CORUM) [PMID 21836065]; SEC24B (CORUM) [PMID 21836065].